Organism: Candida albicans SC5314
Source: Gene Ontology annotations
Aspect: biological process
Evidence codes: IBA biological aspect of ancestor; IDA direct assay; IEA electronic annotation; ISS sequence or structural similarity

Genes annotated directly (6):
- CAALFM_C101840CA (uncharacterized protein): acts upstream of or within, IEA | involved in, IBA
- CAALFM_C114020WA (uncharacterized protein): acts upstream of or within, IEA | involved in, IBA
- CAALFM_C601480WA (uncharacterized protein): acts upstream of or within, IEA | involved in, IBA
- CDC42 (Rho family GTPase): acts upstream of or within, ISS PMID:9229333
- RDI1 (Rdi1p): involved in, IBA
- RHO1 (Rho family GTPase): acts upstream of or within, IDA PMID:15302826

GO term: Rho protein signal transduction
An intracellular signaling cassette in which a small monomeric GTPase of the Rho subfamily relays a signal.
Identifier: GO:0007266
Synonyms: Rho mediated signal transduction
Parent terms: is a small GTPase-mediated signal transduction
